# GO0033077 t cell differentiation in thymus

Organism: Mus musculus
Source: miEAA, miRWalk GO mature

microRNAs (26):
mmu-miR-200a-3p, mmu-miR-497a-5p, mmu-miR-466h-5p, mmu-miR-7b-5p, mmu-miR-340-5p, mmu-miR-425-5p, mmu-miR-181a-5p, mmu-miR-210-3p, mmu-miR-15a-5p, mmu-miR-30e-5p, mmu-miR-34c-5p, mmu-miR-195a-5p, mmu-miR-1a-3p, mmu-miR-26a-5p, mmu-miR-449a-5p, mmu-miR-122-5p, mmu-miR-124-3p, mmu-miR-181a-1-3p, mmu-mir-137, mmu-miR-324-3p, mmu-miR-16-5p, mmu-miR-503-5p, mmu-miR-34a-5p, mmu-miR-17-5p, mmu-miR-758-3p,
mmu-miR-9-5p
